# molybdate ion transmembrane transporter activity

Organism: Danio rerio
Source: Gene Ontology annotations
Aspect: molecular function
Evidence codes: IEA electronic annotation

Enables the transfer of molybdate (MoO4 2-) ions from one side of a membrane to the other. Molybdate is the bivalent anion derived from molybdic acid.

Genes annotated directly (1):
- slc61a1 (solute carrier family 61 member 1): enables, IEA

Identifier: GO:0015098
Synonyms: molybdate transporter activity
Parent terms: is a transmembrane transporter activity
